# Torticollis

Organism: Homo sapiens
Source: Human Phenotype Ontology gene annotations

Involuntary contractions of the neck musculature resulting in an abnormal posture of or abnormal movements of the head.

Genes with this phenotype in their diseases (82):
- COLEC11 (collectin subfamily member 11): 3MC syndrome 2 (OMIM:265050)
- HPCA (hippocalcin): Primary dystonia, DYT2 type (ORPHA:99657, frequent); torsion dystonia 2 (OMIM:224500, 3/4)
- FOXP2 (forkhead box P2): 7q31 microdeletion syndrome (ORPHA:251061, occasional)
- KCTD17 (potassium channel tetramerization domain containing 17): Myoclonus-dystonia syndrome (ORPHA:36899, frequent); myoclonic dystonia 26 (OMIM:616398, 5/8)
- TUBB3 (tubulin beta 3 class III): Congenital fibrosis of extraocular muscles (ORPHA:45358, occasional); Cortical dysgenesis with pontocerebellar hypoplasia due to TUBB3 mutation (ORPHA:300570, occasional)
- PCGF2 (polycomb group ring finger 2): turnpenny-fry syndrome (OMIM:618371)
- RNU2-2 (RNA, U2 small nuclear 2): developmental and epileptic encephalopathy 119 (OMIM:621304, 1/1)
- PNKD (PNKD metallo-beta-lactamase domain containing): paroxysmal nonkinesigenic dyskinesia 1 (OMIM:118800); Paroxysmal non-kinesigenic dyskinesia (ORPHA:98810, occasional)
- KCNK3 (potassium two pore domain channel subfamily K member 3): developmental delay with sleep apnea (OMIM:621402, 1/1)
- VPS11 (VPS11 core subunit of CORVET and HOPS complexes): dystonia 32 (OMIM:619637, 1/1)
- KMT2B (lysine methyltransferase 2B): dystonia 28, childhood-onset (OMIM:617284); Dystonia 28 (ORPHA:589618, frequent)
- GCH1 (GTP cyclohydrolase 1): dystonia 5 (OMIM:128230, 3/4); Autosomal dominant dopa-responsive dystonia (ORPHA:98808, frequent)
- ANO3 (anoctamin 3): Cranio-cervical dystonia with laryngeal and upper-limb involvement (ORPHA:420485, frequent); dystonia 24 (OMIM:615034, 8/8)
- FLI1 (Fli-1 proto-oncogene, ETS transcription factor): Peripheral primitive neuroectodermal tumor (ORPHA:370348, occasional)
- RNF170 (ring finger protein 170): spastic paraplegia 85, autosomal recessive (OMIM:619686, 1/9)
- PHLDB1 (pleckstrin homology like domain family B member 1): osteogenesis imperfecta, type 23 (OMIM:620639, 1/5)
- GDAP2 (ganglioside induced differentiation associated protein 2): spinocerebellar ataxia, autosomal recessive 27 (OMIM:618369, 1/2)
- UGGT1 (UDP-glucose glycoprotein glucosyltransferase 1): Congenital disorder of glycosylation, type IICC (OMIM:621381, 1/1)
- PRRT2 (proline rich transmembrane protein 2): Paroxysmal non-kinesigenic dyskinesia (ORPHA:98810, occasional)
- TUBB4A (tubulin beta 4A class IVa): Primary dystonia, DYT4 type (ORPHA:98805, frequent); torsion dystonia 4 (OMIM:128101, 6/8)
- KCNC3 (potassium voltage-gated channel subfamily C member 3): Spinocerebellar ataxia type 13 (ORPHA:98768, occasional)
- COX20 (cytochrome c oxidase assembly factor COX20): mitochondrial complex IV deficiency, nuclear type 11 (OMIM:619054, 1/2)
- GRIK2 (glutamate ionotropic receptor kainate type subunit 2): intellectual developmental disorder, autosomal recessive 6 (OMIM:611092, 1/2)
- ITGA7 (integrin subunit alpha 7): congenital muscular dystrophy due to integrin alpha-7 deficiency (OMIM:613204, 2/3)
- SGCE (sarcoglycan epsilon): Myoclonus-dystonia syndrome (ORPHA:36899, frequent); myoclonic dystonia 11 (OMIM:159900, 40/41)
- MYF5 (myogenic factor 5): ophthalmoplegia, external, with rib and vertebral anomalies (OMIM:618155, 4/4)
- SUPT16H (SPT16 homolog, facilitates chromatin remodeling subunit): neurodevelopmental disorder with dysmorphic facies and thin corpus callosum (OMIM:619480, 1/5)
- TRPV4 (transient receptor potential cation channel subfamily V member 4): scapuloperoneal spinal muscular atrophy, autosomal dominant (OMIM:181405)
- TUBA1A (tubulin alpha 1a): Congenital fibrosis of extraocular muscles (ORPHA:45358, occasional)
- COX18 (cytochrome c oxidase assembly factor COX18): Charcot-Marie-tooth disease axonal type 2MM (OMIM:621488, 1/1)
- KIF21A (kinesin family member 21A): Congenital fibrosis of extraocular muscles (ORPHA:45358, occasional)
- PRDX3 (peroxiredoxin 3): spinocerebellar ataxia, autosomal recessive 32 (OMIM:619862, 2/5)
- PRKRA (protein activator of interferon induced protein kinase EIF2AK2): Dystonia 16 (ORPHA:210571, frequent)
- HK1 (hexokinase 1): neurodevelopmental disorder with visual defects and brain anomalies (OMIM:618547, 2/7)
- NEK9 (NIMA related kinase 9): NEK9-related lethal skeletal dysplasia (OMIM:617022, 1/3)
- B3GALT6 (beta-1,3-galactosyltransferase 6): B3GALT6-related spondylodysplastic Ehlers-Danlos syndrome (ORPHA:536467, occasional)
- PHOX2A (paired like homeobox 2A): Congenital fibrosis of extraocular muscles (ORPHA:45358, occasional)
- ROBO3 (roundabout guidance receptor 3): gaze palsy, familial horizontal, with progressive scoliosis 1 (OMIM:607313, 2/2)
- CACNA1A (calcium voltage-gated channel subunit alpha1 A): Familial paroxysmal ataxia (ORPHA:97, occasional); Benign paroxysmal torticollis of infancy (ORPHA:71518, very frequent)
- CEP85L (centrosomal protein 85L): lissencephaly 10 (OMIM:618873, 1/13)
- TUBB2B (tubulin beta 2B class IIb): Congenital fibrosis of extraocular muscles (ORPHA:45358, occasional)
- TOR1A (torsin family 1 member A): Myoclonus-dystonia syndrome (ORPHA:36899, frequent); early-onset generalized limb-onset dystonia (OMIM:128100)
- NAXE (NAD(P)HX epimerase): encephalopathy, progressive, early-onset, with brain edema and/or leukoencephalopathy, 1 (OMIM:617186, 1/6)
- NR4A2 (nuclear receptor subfamily 4 group A member 2): Autosomal dominant dopa-responsive dystonia (ORPHA:98808, frequent)
- COL6A1 (collagen type VI alpha 1 chain): Ullrich congenital muscular dystrophy 1A (OMIM:254090); Ullrich congenital muscular dystrophy (ORPHA:75840, frequent); Bethlem myopathy 1A (OMIM:158810)
- KDM6B (lysine demethylase 6B): neurodevelopmental disorder with coarse facies and mild distal skeletal abnormalities (OMIM:618505, 3/3)
- COL6A2 (collagen type VI alpha 2 chain): Ullrich congenital muscular dystrophy (ORPHA:75840, frequent); Ullrich congenital muscular dystrophy 1B (OMIM:620727, 2/7)
- ZNF142 (zinc finger protein 142): neurodevelopmental disorder with impaired speech and hyperkinetic movements (OMIM:618425, 3/7)
- KCNN2 (potassium calcium-activated channel subfamily N member 2): myoclonic dystonia 34 (OMIM:619724, 2/5)
- SOX10 (SRY-box transcription factor 10): PCWH syndrome (OMIM:609136, 1/3)
- DDC (dopa decarboxylase): aromatic L-amino acid decarboxylase deficiency (OMIM:608643, 7/11)
- PRKAR1B (protein kinase cAMP-dependent type I regulatory subunit beta): Marbach-Schaaf neurodevelopmental syndrome (OMIM:619680, 1/6)
- CIZ1 (CDKN1A interacting zinc finger protein 1): Adult-onset cervical dystonia, DYT23 type (ORPHA:420492, frequent)
- VPS13D (vacuolar protein sorting 13 homolog D): autosomal recessive cerebellar ataxia-saccadic intrusion syndrome (OMIM:607317, 1/12)
- KIF1C (kinesin family member 1C): Autosomal spastic paraplegia type 58 (ORPHA:397946, very rare); spastic ataxia 2 (OMIM:611302, 1/7)
- TGFB2 (transforming growth factor beta 2): Loeys-Dietz syndrome 4 (OMIM:614816, 2/15)
- SCP2 (sterol carrier protein 2): sterol carrier protein 2 deficiency (OMIM:613724, 1/1)
- COL6A3 (collagen type VI alpha 3 chain): Ullrich congenital muscular dystrophy (ORPHA:75840, frequent); Ullrich congenital muscular dystrophy 1C (OMIM:620728, 2/5); dystonia 27 (OMIM:616411, 5/5)
- SYNGAP1 (synaptic Ras GTPase activating protein 1): intellectual developmental disorder, autosomal dominant 5 (OMIM:612621, 1/3)
- TBP (TATA-box binding protein): Spinocerebellar ataxia type 17 (ORPHA:98759, frequent)
- ACTA1 (actin alpha 1, skeletal muscle): Zebra body myopathy (ORPHA:97240, very frequent)
- ALG9 (ALG9 alpha-1,2-mannosyltransferase): ALG9-CDG (ORPHA:79328, occasional)
- AFG3L2 (AFG3 like matrix AAA peptidase subunit 2): optic atrophy 12 (OMIM:618977, 1/3)
- VPS16 (VPS16 core subunit of CORVET and HOPS complexes): dystonia 30 (OMIM:619291, 5/19)
- COL25A1 (collagen type XXV alpha 1 chain): Congenital fibrosis of extraocular muscles (ORPHA:45358, occasional)
- NAA10 (N-alpha-acetyltransferase 10, NatA catalytic subunit): Ogden syndrome (OMIM:300855, 1/8); Ogden syndrome (ORPHA:276432, frequent)
- TMEM151A (transmembrane protein 151A): episodic kinesigenic dyskinesia 3 (OMIM:620245, 1/4)
- SPTBN1 (spectrin beta, non-erythrocytic 1): developmental delay, impaired speech, and behavioral abnormalities (OMIM:619475, 1/29)
- ATP13A2 (ATPase cation transporting 13A2): Kufor-Rakeb syndrome (OMIM:606693)
- DRD2 (dopamine receptor D2): Myoclonus-dystonia syndrome (ORPHA:36899, frequent)
- NKX6-2 (NK6 homeobox 2): spastic ataxia 8, autosomal recessive, with hypomyelinating leukodystrophy (OMIM:617560, 3/7)
- CP (ceruloplasmin): aceruloplasminemia (OMIM:604290); Aceruloplasminemia (ORPHA:48818, occasional)
- TRPM3 (transient receptor potential cation channel subfamily M member 3): neurodevelopmental disorder with hypotonia, dysmorphic facies, and skeletal anomalies, with or without seizures (OMIM:620224, 1/8)
- ATP1A3 (ATPase Na+/K+ transporting subunit alpha 3): dystonia 12 (OMIM:128235); Rapid-onset dystonia-parkinsonism (ORPHA:71517, frequent)
- TGM6 (transglutaminase 6): spinocerebellar ataxia type 35 (OMIM:613908, 4/11); Spinocerebellar ataxia type 35 (ORPHA:276193, occasional)
- THAP1 (THAP domain containing 1): Primary dystonia, DYT6 type (ORPHA:98806, occasional); torsion dystonia 6 (OMIM:602629, 17/29)
- TSPOAP1 (TSPO associated protein 1): dystonia 22, adult-onset (OMIM:620456, 1/1); dystonia 22, juvenile-onset (OMIM:620453, 3/3)
- IMPDH2 (inosine monophosphate dehydrogenase 2): Autosomal dominant dopa-responsive dystonia (ORPHA:98808, frequent)
- COL12A1 (collagen type XII alpha 1 chain): Ullrich congenital muscular dystrophy (ORPHA:75840, frequent)
- CDK10 (cyclin dependent kinase 10): Al Kaissi syndrome (OMIM:617694, 2/9)
- GNAL (G protein subunit alpha L): dystonia 25 (OMIM:615073); Autosomal dominant focal dystonia, DYT25 type (ORPHA:329466, frequent)
- PGBD5 (piggyBac transposable element derived 5): neurodevelopmental disorder with seizures, hypotonia, and variable spasticity (OMIM:621482, 1/1)

Further genes annotated to more specific terms (14):
- ERLIN1 (ER lipid raft associated 1)
- TARDBP (TAR DNA binding protein)
- SPTLC1 (serine palmitoyltransferase long chain base subunit 1)
- GNE (glucosamine (UDP-N-acetyl)-2-epimerase/N-acetylmannosamine kinase)
- SORD (sorbitol dehydrogenase)
- UBQLN2 (ubiquilin 2)
- SPTLC2 (serine palmitoyltransferase long chain base subunit 2)
- SYNE1 (spectrin repeat containing nuclear envelope protein 1)
- FUS (FUS DNA/RNA binding protein)
- TRMT2B (tRNA methyltransferase 2B)
- SPG11 (SPG11 vesicle trafficking associated, spatacsin)
- ALS2 (alsin Rho guanine nucleotide exchange factor ALS2)
- MAPT (microtubule associated protein tau)
- SIGMAR1 (sigma receptor chaperone 1)

Identifier: HP:0000473
Synonyms: Cervical dystonia; Loxia; Spasmodic torticollis; Wry neck
Parent terms: is a Abnormal morphology of the musculature of the neck; is a Abnormal central motor function; is a Craniofacial dystonia
Child terms with annotated genes: Retrocollis (18)
